Organism: Homo sapiens
Source: Gene Ontology annotations
Aspect: biological process
Evidence codes: IBA biological aspect of ancestor; IC inferred by curator; IDA direct assay; IEA electronic annotation; IMP mutant phenotype; ISS sequence or structural similarity; TAS traceable author statement

Genes annotated directly (10):
- ABCG5 (ATP binding cassette subfamily G member 5): involved in, IC PMID:12208868
- ABCG8 (ATP binding cassette subfamily G member 8): involved in, IC PMID:12208868
- AKR1C1 (aldo-keto reductase family 1 member C1): involved in, TAS PMID:8486699
- CD36 (CD36 molecule (CD36 blood group)): involved in, ISS; IEA
- CEL (carboxyl ester lipase): involved in, IDA PMID:12031288
- LDLR (low density lipoprotein receptor): involved in, IMP PMID:17142622
- LIMA1 (LIM domain and actin binding 1): involved in, ISS; IEA
- NPC1 (NPC intracellular cholesterol transporter 1): involved in, IBA
- NPC1L1 (NPC1 like intracellular cholesterol transporter 1): involved in, IMP PMID:17140581; IBA
- SOAT2 (sterol O-acyltransferase 2): involved in, IC PMID:14615411

GO term: intestinal cholesterol absorption
Uptake of cholesterol into the blood by absorption from the small intestine.
Identifier: GO:0030299
Parent terms: is a intestinal lipid absorption; part of lipid digestion
